Organism: Mus musculus
Source: miEAA, GO Annotations indirect mature

microRNAs (23):
mmu-miR-5125, mmu-miR-291a-3p, mmu-miR-5127, mmu-miR-7b-5p, mmu-miR-3085-3p, mmu-miR-105, mmu-miR-324-3p, mmu-miR-3110-5p, mmu-miR-150-5p, mmu-miR-302a-3p, mmu-miR-5101, mmu-miR-1896, mmu-miR-129-1-3p, mmu-miR-295-3p, mmu-miR-302d-3p, mmu-miR-302b-3p, mmu-miR-129-5p, mmu-miR-3064-5p, mmu-miR-129-2-3p, mmu-miR-1971, mmu-miR-26a-5p, mmu-miR-294-3p, mmu-miR-1981-5p

microRNA set: chondroitin sulfate catabolic process (GO:0030207)
